Organism: Mus musculus
Source: miEAA, miRWalk GO mature

microRNAs (1):
- mmu-let-7b-5p

microRNA set: GO0010591 regulation of lamellipodium assembly
